Set: GABP 17652178 ChIP-ChIP JURKAT Human
Species: Homo sapiens
Database: Enrichr library ChEA 2022
Study: PMID:17652178
Set type: target genes near binding peaks of a transcription factor in ChIP experiments
Resource: https://maayanlab.cloud/chea3/

Genes (617):
TRIP12, LIPT1, MED8, COPS2, ACOX1, SEC24C, VPS52, SLC25A32, RNF167, SNRPE, TP53, TMEM33, KLHDC4, PDAP1, EIF2B1, KRIT1, MRPS18C, FBXO8, CDC50A, TAF12, PPP1R11, TRIM41, TFB2M, NUDT5, DHX8,
SMARCAD1, TM9SF1, DHX38, DPM2, CPSF3, HDDC3, HINT2, TMEM101, DBNL, SECISBP2, PSMB1, BLZF1, CES2, TBP, CCDC15, MRPS33, CDKL3, FBXO38, MRPS22, UMPS, TANK, PHF5A, HOXC10, VPS39, MBD1,
SLC30A7, LAX1, ZDHHC6, GNL1, ITPA, LIN7C, RPS6, PRKCSH, DCTN5, COQ10B, NUP214, ACTR6, ING4, MYCBP, PCYT1A, KCTD10, EXOC3, SSBP1, UBE3B, PPP2R5C, RCHY1, TMEM102, STOML2, KLHL20, MRPL21,
PMPCB, ZNF256, INSIG2, CHCHD3, M6PR, ZCCHC9, MED6, GMPR2, FNTA, FANCM, SENP7, CENPH, GOSR2, FTSJ3, PPIH, FAM32A, ECHDC1, KBTBD4, TRMU, SHQ1, ARFGAP1, ACIN1, ELP3, SRP19, RPS25,
DZIP3, GALK2, TRAPPC6B, KNTC1, ZNF513, DDX1, RPL34, BFAR, CAP1, IPO4, NMNAT1, CSTF3, ZNF551, SCO1, VTI1A, AP2S1, TUSC2, ZNF84, NDUFS3, PSMB4, PSMA5, IGBP1, WDR53, BBS4, LSG1,
DDX18, RPL31, NFKBIL1, NCLN, SNIP1, DDX56, RNF20, MRPS23, ZNF512, RPL27, ACTR2, ERBB2, RBM3, UBE2D3, RIOK1, HEATR1, MORF4L2, DMAP1, ETV3, SHC1, GTPBP4, PRPF31, DGUOK, TMCO1, PSMC1,
GOSR1, ZNF226, POLR2G, TIPRL, PIGM, AQR, PDCD2, PIGW, MRPS16, CD164, PSME4, ZNF557, TPRKB, THAP6, PSMC2, TM2D1, TMED10, ZNF707, NUP155, VPS25, OSGEPL1, NOL8, PSMD14, ZC3H10, COPS5,
TRIM4, NR1H2, DPAGT1, SLC39A9, CCDC28A, HDHD2, USP30, BRF2, NME1, RALA, GLYCTK, PPP1R10, LMAN2, ZNF549, TTC4, ZNF646, ZNF264, MPV17, CACYBP, RPAP1, DHX36, PRP4K, SLC33A1, NBR1, COX5B,
MOCS3, METTL6, DCP1A, ACP2, RPS27, RPL26, COMMD2, SEC23B, E2F5, UNKL, MRPL44, GABPB2, EXOSC4, NIF3L1, TMEM68, SAMM50, FIBP, LTV1, CBLB, NOC3L, PNKP, CCNT1, GNAI3, BIN3, UBLCP1,
HEMK1, RAP2C, EBNA1BP2, PGGT1B, EXOC1, SLC35E1, EAF1, USP19, DDX50, ZNF26, MTMR9, TTC1, PAK1IP1, IK, DPM1, NGRN, STAMBP, ABT1, PSMB5, TRUB2, TAX1BP1, KIF9, DPM3, SH3BP5L, DNAJA2,
ASB3, MTRF1, PPME1, ETF1, ATG4C, TOP3A, MTRF1L, TATDN1, CHUK, ZBTB11, VPS13B, RPL28, TBC1D15, WDR37, THAP1, DDX49, MARK2, CBR4, COX6A1, ZNF570, GFM2, CDC26, RPA2, USF1, LSM5,
SPATA2, MRPL1, NDUFS2, YKT6, PSMD13, SERBP1, ZNF133, ADSL, CDC37L1, ATP11B, SUGT1, YIPF3, NUP107, DPP8, EMG1, ZNF530, SLC35H1, MANBAL, DALRD3, RPL32, ZNF408, SNRPC, TASP1, TRIP13, NME7,
SLC30A6, MRPS21, PSMB7, CBLL1, EXOSC3, LZTFL1, ACBD5, ZNF599, ACYP2, GSK3A, MPHOSPH10, SNRPB2, PPIL3, RNF121, CALU, RPL29, EYA3, LCMT2, GTF3C3, ITGB3BP, SAR1A, NCSTN, SURF1, PIGC, SF3B2,
TTC9C, AFG2A, UBE2G2, NECAP2, CLTC, SNRPB, FBXO28, ANKRD42, POLR2C, CCT7, AP1B1, SYF2, PIGT, CCDC25, SRP14, WDR5B, ZNF622, CHCHD2, SPTY2D1, APTX, PSMD7, DDX3Y, NUDT21, TXN2, CDC16,
RPL6, IGHMBP2, RPS6KC1, PMPCA, GRPEL2, WDR26, GNL2, PLOD3, BANF1, TAF1C, OCIAD1, DCUN1D5, TSG101, TUBGCP6, TBCE, EIF2A, FRS2, PSMA6, GABPA, PIK3R4, RIOK3, CNOT10, NOSIP, ZMPSTE24, TOPBP1,
ZKSCAN1, NCBP2, SNF8, SPG7, RPL37A, MTF1, RNF168, MRPL30, ZNF394, DDX46, TSLIG1, ZNF266, LYPLA2, BRD8, ZRANB3, PPP4C, UBE4A, POLR2H, USP38, RECQL5, RPS18, LARP4, PRR3, RPS5, SPAG8,
NDUFB7, RUVBL1, METTL3, COX7C, ZNF343, PKIB, SDHC, MTIF2, PHF23, SENP1, PANK2, RPE, UBR2, BCAS2, CD2BP2, ANKRD13D, FKBP3, ATG16L1, DMWD, TIMM9, BPGM, CDK7, ARHGAP9, DDOST, YIPF4,
ANKHD1, YBX1, UBR1, MDH1, RFC2, TNNI3, RAD51AP1, PRPF18, NSUN6, ING2, HMGN4, STX16, TIMM8B, MAGOH, CLTA, UQCRH, ZNF580, UBL5, RPS3A, TNPO3, MRPS18A, AGPAT1, NDUFB3, MON2, SUPT4H1,
TMEM69, THUMPD3, COX8A, CSTF2T, BNIP2, EIF2B2, PPID, PLRG1, TTC14, GABARAP, RPL26L1, GGA1, SF3A3, PCBP1, MTPN, MED31, TRIP4, CHMP5, MRPL24, ZNF684, SNW1, TIMM10, DDA1, PEX12, SLC35A2,
MAPKAP1, AP1M1, STAM2, SMU1, BRD9, RPL41, NKAP, SF3B1, ASB1, ZWILCH, FIS1, NPAT, GOLGB1, FBXW9, FLAD1, GTF2A2, MRPS31, FEN1, MAP2K5, GDAP2, ATP6V1E1, ZNF7, ZNF579, GLT8D1, PEX16,
PPIL1, CCND2, MRPL3, PRKAB1, RNF4, FYRD1, AP3S2, PFDN5, PAFAH2, LZIC, DTWD1, RPS14, PRPF3, SUPT7L, NOL6, HMG20A, THAP2, UBA2, PSMD6, WDR36, RPL35A, SMUG1, YME1L1, PRKAG1, DNTTIP2,
COG3, PDCD6IP, ZNF410, MAP3K11, UBE2M, MRPL53, TTF1, RPS20, RAD1, TMEM59, NEDD1, DR1, TMF1, PSMF1, ATF6, CAGE1, SCRN3, GTF3C5, CLASP1, MRPL47, MRPL43, KRT10, KLHL6, MRPL33, UBC,
CHMP2A, TSNAX, POLR2K, MKRN3, TXNL4B, SLU7, SASS6, SCFD1, COX10, RPS7, MTMR4, PRPF4, TFIP11, PSMC5, DCTN3, TSC2, XRCC4, ZNF668, TTLL1, GCC2, LEPROTL1, CDCA5, SDHD, WDR24, ZNF302,
HYPK, WBP11, USPL1, SRFBP1, SURF6, WDR46, MAPDA, WDR25, UBL7, ZBTB26, ELOF1, SMCR8, SERINC1, MAP3K7, MPDU1, ZNF543, SSR2, COPA, RNF25, PDCD11, RPL30, LSM1, SEC61G, ASB6, SRP54,
IRF2BP1, NDUFB5, FAM91A1, MTBP, PARP11, STK11IP, MCRS1, KTI12, RRS1, IDH3B, CHM, PGBD4, YTHDF3, WDR3, AKT1S1, SUPT16H, CRIPT
